Organism: Drosophila melanogaster
Source: FlyBase gene groups

Members (2):
- Scsalpha1 (Succinyl-coenzyme A synthetase alpha subunit 1)
- ScsbetaA (Succinyl-coenzyme A synthetase beta subunit, ADP-forming)

Gene group: Succinate-coa ligase (adp/atp) complex (SUCLAC)
Identifier: FBgg0002010
